Disease: Buschke-Ollendorff syndrome
Species: Homo sapiens
Database: GenCC gene-disease validity submissions
Identifier: MONDO:0008157

Genes (1):
- LEMD3 (LEM domain containing 3): strong (autosomal dominant, Genomics England PanelApp); strong (autosomal dominant, Labcorp Genetics (formerly Invitae)) PMID:121274 PMID:15489854; definitive (autosomal dominant, G2P) PMID:9295073 PMID:12749062; strong (autosomal dominant, PanelApp Australia) PMID:32151766 PMID:32519343
